panduratin A
Homo sapiens, Harmonizome dataset CTD Gene-Chemical Interactions

A diarylheptanoid that has formula C26H30O4. (Chemical Entities of Biological Interest Ontology, CHEBI_66725)

Link: http://ctdbase.org/detail.go?type=chem&acc=C482884
Set type: chemical
Association: gene-chemical associations by manual literature curation
Measurement: association by literature curation

Genes (21):
PARP1, CDK2, CDKN1B, TNFSF10, CCND1, CASP6, CCNE1, CDK4, CASP3, BCL2, CASP9, FADD, FAS, CCNB1, CASP8, CDK1, ACIN1, BID, CDC25C, CDK6, BAX
